U2 snRNP
Candida parapsilosis CDC317, Gene Ontology annotations

A ribonucleoprotein complex that contains small nuclear RNA U2, a heptameric ring of Sm proteins, as well as several proteins that are unique to the U2 snRNP, most of which remain associated with the U2 snRNA both while the U2 snRNP is free or assembled into a series of spliceosomal complexes.

Identifier: GO:0005686
Synonyms: snRNP U2
Parent terms: is a spliceosomal snRNP complex
Aspect: cellular component
Evidence codes: IEA electronic annotation

Genes annotated directly: part of, IEA (6):
SMD2, CPAR2_503495, CPAR2_211300, CPAR2_206060, SMD3, CPAR2_202020
